Organism: Homo sapiens
Source: Rat Genome Database disease ontology annotations
Evidence codes: IAGP association of genotype and phenotype

Genes annotated directly (2):
- BCL10 (BCL10 immune signaling adaptor): IAGP from ClinVar PMID:25741868
- FAT4 (FAT atypical cadherin 4): IAGP from ClinVar; IAGP from OMIM; IAGP from ClinVar PMID:24056717; 2 more

Disease: Van Maldergem syndrome 2
A Van Malergem syndrome that has material basis in homozygous or compound heterozygous mutation in the FAT4 gene on chromosome 4q28.
Identifier: DOID:0080586
Synonyms: VMLDS2
Parent terms: is a Van Maldergem syndrome
